Organism: Homo sapiens
Source: Harmonizome dataset DisGeNET Gene-Disease Associations
Set type: disease
Association: gene-disease associations curated from genetic association studies
Measurement: genetic association by data aggregation from genome-wide association and other genetic association studies

Genes (36):
- SLC26A4 (solute carrier family 26 member 4)
- SPINK5 (serine peptidase inhibitor Kazal type 5)
- CERS3 (ceramide synthase 3)
- NIPAL4 (NIPA like domain containing 4)
- TARS1 (threonyl-tRNA synthetase 1)
- ALOXE3 (arachidonate epidermal lipoxygenase 3)
- ERCC3 (ERCC excision repair 3, TFIIH core complex helicase subunit)
- ALOX12B (arachidonate 12-lipoxygenase, 12R type)
- PNPLA1 (patatin like domain 1, omega-hydroxyceramide transacylase)
- TGM1 (transglutaminase 1)
- DMKN (dermokine)
- LORICRIN (loricrin cornified envelope precursor protein)
- ABCA12 (ATP binding cassette subfamily A member 12)
- ABHD5 (abhydrolase domain containing 5, lysophosphatidic acid acyltransferase)
- SLC27A4 (solute carrier family 27 member 4)
- BCL2 (BCL2 apoptosis regulator)
- CAPN12 (calpain 12)
- IL1A (interleukin 1 alpha)
- LOX (lysyl oxidase)
- COL17A1 (collagen type XVII alpha 1 chain)
- CST6 (cystatin E/M)
- SULT2B1 (sulfotransferase family 2B member 1)
- FLG (filaggrin)
- COG7 (component of oligomeric golgi complex 7)
- GTF2H5 (general transcription factor IIH subunit 5)
- CYB5A (cytochrome b5 type A)
- LIPN (lipase family member N)
- GBA1 (glucosylceramidase beta 1)
- ERCC2 (ERCC excision repair 2, TFIIH core complex helicase subunit)
- STS (steroid sulfatase)
- ELF3 (E74 like ETS transcription factor 3)
- ALDH3A2 (aldehyde dehydrogenase 3 family member A2)
- POMP (proteasome maturation protein)
- SDR9C7 (short chain dehydrogenase/reductase family 9C member 7)
- GATA3 (GATA binding protein 3)
- CYP4F22 (cytochrome P450 family 4 subfamily F member 22)

Set: Congenital Nonbullous Ichthyosiform Erythroderma
Link: https://www.disgenet.org/browser/0/1/0/C0079154
